Organism: Caenorhabditis elegans
Source: Gene Ontology annotations
Aspect: biological process
Evidence codes: IBA biological aspect of ancestor

Genes annotated directly (1):
- fask-1 (RAP domain-containing protein): involved in, IBA

GO term: regulation of mitochondrial mRNA stability
Any process that modulates the propensity of mitochondrial mRNA molecules to degradation. Includes processes that both stabilize and destabilize mitochondrial mRNAs.
Identifier: GO:0044528
Parent terms: is a regulation of mRNA stability
